Organism: Canis lupus familiaris
Source: Gene Ontology annotations
Aspect: molecular function
Evidence codes: IEA electronic annotation

Genes annotated directly (1):
- NHERF4 (NHERF family PDZ scaffold protein 4): enables, IEA

GO term: guanylate cyclase inhibitor activity
Binds to and stops, prevents or reduces the activity of guanylate cyclase.
Identifier: GO:0030251
Parent terms: is a cyclase inhibitor activity; is a guanylate cyclase regulator activity
